Organism: Canis lupus familiaris
Source: Gene Ontology annotations
Aspect: biological process
Evidence codes: IEA electronic annotation

Genes annotated directly (1):
- AKNA (AT-hook transcription factor): involved in, IEA

Further genes annotated to more specific terms (2):
SPI1, TRPV4

GO term: delamination
The process of negative regulation of cell adhesion that results in a cell or sheet of cells splitting off from an existing epithelial sheet.
Identifier: GO:0060232
Parent terms: is a negative regulation of cell-cell adhesion
Child terms with annotated genes: neuroblast delamination (1); blood vessel endothelial cell delamination (1); endothelial to hematopoietic transition (1)
